TG(16:1(9Z)/20:3n6/20:3n6)
Homo sapiens, Harmonizome dataset HMDB Metabolites of Enzymes

Link: http://www.hmdb.ca/metabolites/HMDB48819
Set type: metabolite
Association: protein-metabolite associations by manual literature curation
Measurement: association by literature curation

Genes (34):
- P4HB (prolyl 4-hydroxylase subunit beta)
- LIPA (lipase A, lysosomal acid type)
- LIPC (lipase C, hepatic type)
- LIPG (lipase G, endothelial type)
- MOGAT3 (monoacylglycerol O-acyltransferase 3)
- PNLIPRP1 (pancreatic lipase related protein 1)
- CPT1A (carnitine palmitoyltransferase 1A)
- MGLL (monoglyceride lipase)
- LPL (lipoprotein lipase)
- CPT1B (carnitine palmitoyltransferase 1B)
- APOC3 (apolipoprotein C3)
- APOE (apolipoprotein E)
- SLC27A1 (solute carrier family 27 member 1)
- CEL (carboxyl ester lipase)
- MOGAT2 (monoacylglycerol O-acyltransferase 2)
- LIPF (lipase F, gastric type)
- LIPE (lipase E, hormone sensitive type)
- CD36 (CD36 molecule (CD36 blood group))
- PNLIP (pancreatic lipase)
- APOA4 (apolipoprotein A4)
- APOA1 (apolipoprotein A1)
- PLB1 (phospholipase B1)
- DGAT2 (diacylglycerol O-acyltransferase 2)
- PNLIPRP2 (pancreatic lipase related protein 2 (gene/pseudogene))
- DGAT1 (diacylglycerol O-acyltransferase 1)
- PNPLA4 (patatin like domain 4, phospholipase and triacylglycerol lipase)
- PNPLA3 (patatin like domain 3, 1-acylglycerol-3-phosphate O-acyltransferase)
- APOB (apolipoprotein B)
- CES1 (carboxylesterase 1)
- MTTP (microsomal triglyceride transfer protein)
- APOA5 (apolipoprotein A5)
- CPT2 (carnitine palmitoyltransferase 2)
- CETP (cholesteryl ester transfer protein)
- MOGAT1 (monoacylglycerol O-acyltransferase 1)
